Organism: Homo sapiens
Source: Harmonizome dataset Hub Proteins Protein-Protein Interactions
Set type: hub protein
Association: protein-hub protein associations from aggregated protein-protein interaction data
Measurement: association by data aggregation

Genes (188):
ABCC1, ADARB1, ADIPOQ, ALG2, ALG5, ALG9, ALX4, APEX2, ARL3, ASCL1, ASH2L, ASRGL1, ATE1, ATG3P1, ATG9A, ATOH1, AURKB, BUB1, BUB1B, CACNB1, CACNB3, CASP8, CCA1, CCNK, CCT6A,
CD2BP2, CD80, CDC23, CDC34, CDC73, CDIPT, CHL1, CHMP3, CKS1B, CLDN1, CNOT1, CNTNAP1, COG3, COG6, COL2A1, COPG2IT1, COQ3, COQ5, CPA1, CRHR1, CSE1L, CTDSP2, CTU2, CYTH1, DCLRE1A,
DDX19B, DHX15, DHX38, DLX2, DNAJA2, DNAJB4, DNAJB9, DNTTIP2, DTD1, DUSP12, EFL1, EGFR, EGLN2, ELP1, EMC8, EPC1, ERN1, EXOC4, EXOC5, EXOSC10, FA2H, FCP1, FITM2, FOSL1, FOXO1,
FUT2BP, GDPGP1, GLE1, GLUD1, HIKESHI, HIPK3, HLA-DPB2, HMGB2, HPSE2, HSD17B7, HSF1, LRG1, LSP1, LUC7L, MAT2A, MGR2, MGR3, MIMT1, MPEG1, MRPL22, MRPL35, MRPL37, MRPL51, MSH2, MSH3,
MSH5, MSI1, MYL11, NABP1, NCBP1, NDE1, NFATC2IP, NOP56, NPLOC4, NQO1, NSL1, OCA2, ORM2, PCYOX1, PDSS1, PEPD, PET100, PEX10, PEX2, PEX7, PFKM, PGM1, PHF5A, PIGC, PIK3R4,
PKP2, PLCG1, PLEKHB1, PLP2, PMS1, POLH, POLR2A, POP5, POU3F3, PPR1, PUS7, RAB1A, RCN1, RFC3, RPA1, RPL27A, RPS13, SAMM50, SAP30, SCO1, SDHA, SEC63, SEPHS2, SETD1A, SFR1,
SLC24A5, SLC6A12, SLI1, SLU7, SMC2, SMPD2, SMYD5, SNRPC, SNU13, SPP2, SPTLC1, SRP68, SSPN, SUB1, SULT1A1, SULT1A2, TAF9, TAP2, TBCE, TIMM23, TRAPPC2L, TRIT1, TRK-CTT2-4, TRMT112, TRMT61A,
TTI1, UBA2, UBE2V2, UBP1, UQCR10, USP6, VPS16, VPS72, WDR5, WIPI1, XPR1, YIF1A, ZPR1

Set: UBE2G2
ubiquitin-conjugating enzyme E2G 2. The modification of proteins with ubiquitin is an important cellular mechanism for targeting abnormal or short-lived proteins for degradation. Ubiquitination involves at least three classes of enzymes: ubiquitin-activating enzymes, or E1s, ubiquitin-conjugating enzymes, or E2s, and ubiquitin-protein ligases, or E3s. This gene encodes a member of the E2 ubiquitin-conjugating enzyme family. The encoded protein shares 100% sequence identity with the mouse counterpart. This gene is ubiquitously expressed, with high expression seen in adult muscle. Three alternatively spliced transcript variants encoding distinct isoforms have been found for this gene. [provided by RefSeq, Jan 2011] (NCBI Entrez Gene Database, 7327)
Link: http://www.ncbi.nlm.nih.gov/gene/7327
